Organism: Homo sapiens
Source: Harmonizome dataset DisGeNET Gene-Disease Associations
Set type: disease
Association: gene-disease associations curated from genetic association studies
Measurement: genetic association by data aggregation from genome-wide association and other genetic association studies

Genes (14):
- FGF3 (fibroblast growth factor 3)
- CKAP4 (cytoskeleton associated protein 4)
- UVRAG (UV radiation resistance associated)
- HMGA2 (high mobility group AT-hook 2)
- CLDN7 (claudin 7)
- IGF2BP2 (insulin like growth factor 2 mRNA binding protein 2)
- RPE65 (retinoid isomerohydrolase RPE65)
- NME1 (NME/NM23 nucleoside diphosphate kinase 1)
- BRCA1 (BRCA1 DNA repair associated)
- INTS2 (integrator complex subunit 2)
- CCN6 (cellular communication network factor 6)
- FBN1 (fibrillin 1)
- MAP2K7 (mitogen-activated protein kinase kinase 7)
- TP63 (tumor protein p63)

Set: Metaplastic Carcinoma
Link: https://www.disgenet.org/browser/0/1/0/C1266089
